taste/olfaction phenotype
Mus musculus (genes given as human orthologs), Harmonizome dataset MPO Gene-Phenotype Associations

Link: http://www.informatics.jax.org/searches/Phat.cgi?id=MP:0005394
Set type: phenotype
Association: gene-phenotype associations from phenotyping studies of knockout mice
Measurement: association by various assays depending on phenotype

Genes (103):
FEZF1 HTT PINK1 ANO2 HESX1 DST NXNL2 CHL1 EBF2 LGALS1 NCAM2 BBS2 MARVELD2 NGFR POU2F3 CNTNAP2 GRK3 PAX6 GFY TTC8 PEBP1 ATP6V0A4 GJB4 ATF5 MKKS
SLC24A4 B3GNT2 GLI3 GSC ADCY3 SIX1 GNAL GSX2 TP63 UBR3 APOE SIX3 TAS1R2 TRPA1 FZD2 TAS1R3 HES1 E2F4 BBS1 DLX5 SLC18A2 GNAT3 CEP290 GDF11 TRPV1
FFAR4 ZNF423 NAV2 NPC1 CNGA3 NLGN3 TAS1R1 CASP3 NPY2R CASP9 CNR1 ZEB1 PTPRS CHRNA7 MAGEL2 ADH7 BDNF H2BC11 CNGA4 DKK1 HHEX TAAR5 CCKAR OR8A1 NPY1R
FYN SLC6A1 ITGB4 RDH10 FOXG1 TRPM5 OTX2 ATP6V1B1 INSM1 GABRR1 PDE1C GUCY2D PLCB2 AQP3 CSK TERT ID2 FFAR1 OMP BBS4 CNGA2 ITPR3 RORA ASCL1 ENTPD2
FST PKD2L1 SCN7A
